Organism: Mus musculus (genes given as human orthologs)
Source: Harmonizome dataset ENCODE Histone Modification Site Profiles
Set type: histone modification site profile
Association: gene-histone modification site profile associations by modification of histone near gene in cell line
Measurement: histone DNA-binding by ChIP-seq

Genes (1446):
AADACL3, AARD, ABCA12, ABCC12, ABCG2, ABTB3, ACACB, ACOT12, ACOT4, ACOT6, ACP3, ACTG1, ACTL6B, ACVR1, ADAD1, ADAM12, ADAM19, ADAM22, ADAMTS1, ADAMTS15, ADAMTS18, ADAMTS19, ADAMTS20, ADAMTS5, ADAMTSL3,
ADARB1, ADCY3, ADCY8, ADGRG6, ADGRL3, ADGRV1, ADM, ADRA1B, ADRA1D, ADRB1, ADRB3, AFAP1, AFF2, AIRN, AKAIN1, AKAP5, ALG13, ALK, ALKAL1, ALKAL2, ALOX12B, ALX1, ALX3, AMIGO2, AMPH,
ANK3, ANKAR, ANKFN1, ANKRD33, ANKRD36, ANKRD66, ANKS6, ANO5, AP1S2, AP3B2, APBB2, APLP1, APOE, APOL6, AR, ARHGAP40, ARHGAP6, ARHGEF17, ARHGEF19, ARHGEF26, ARHGEF28, ARNT2, ARSJ, ARTN, ARX,
ASB18, ASPHD2, ASPNAT, ASZ1, ATF7IP2, ATOH1, ATP11C, ATP1A4, ATP5MC2, ATP6AP1L, ATP8B1, ATP9A, ATRX, AURKC, AVPR1A, B3GAT1, BAIAP2L1, BARHL2, BARX2, BCAS1, BCCIP, BCL2L14, BCOR, BCORL1, BDKRB1,
BDKRB2, BDNF, BEAN1, BEND5, BEST1, BGLAP, BHMT2, BMP2, BMP3, BMP4, BMP8B, BMPR1B, BOLL, BRINP1, BRINP2, BSPH1, BTNL2, C10orf90, C11orf16, C14orf39, C16orf95, C1orf115, C1orf53, C1orf94, C1QTNF4,
C20orf96, C2CD4C, C2CD4D, C3orf70, C4orf51, C8B, C8orf34, C8orf74, CA4, CABS1, CACNA1A, CACNA1B, CACNG1, CACNG3, CADM1, CALB2, CALN1, CAMK1D, CAPNS2, CAPZA3, CARTPT, CASK, CASP12, CASR, CATSPERZ,
CAVIN4, CBLN1, CBR3, CCDC149, CCDC152, CCDC159, CCDC178, CCDC183, CCDC185, CCDC60, CCDC89, CCDC90B, CCER1, CCKBR, CCL19, CCL21, CCL27, CCN1, CCN2, CCN6, CCNA1, CCSAP, CD160, CD163, CD2,
CD24, CD302, CD33, CD4, CD40, CD70, CDA, CDC50B, CDH1, CDH11, CDH2, CDH20, CDH3, CDH6, CDH8, CDHR1, CDK5R2, CDKN1C, CDR1, CDR2L, CDV3, CDX4, CEACAM5, CELSR2, CELSR3,
CEP164, CES1, CES5A, CFAP263, CFAP73, CFAP90, CFAP91, CFTR, CGNL1, CHAT, CHODL, CHP2, CHRD, CHRM2, CHRNA5, CHST7, CIMIP7, CITED1, CLCA4, CLCN4, CLDN14, CLDN16, CLDN17, CLDN18, CLDN3,
CLDN5, CLDN8, CLEC12A, CLEC14A, CLGN, CLIC6, CLMB, CLMN, CLVS2, CMTM1, CNDP1, CNGA4, CNIH3, CNKSR2, CNTN1, COG2, COL15A1, COL19A1, COL24A1, COL25A1, COL8A2, COL9A1, CORIN, COX8C, CPA1,
CPA6, CPEB1, CPLX1, CRHR2, CRMP1, CRYBG3, CRYGD, CRYM, CSHL1, CSTA, CTHRC1, CTTN, CUZD1, CXADR, CXCL16, CYBRD1, CYP1B1, CYP2B6, CYP2R1, CYP3A5, CYP4F12, CYYR1, DAAM2, DAPK3, DAZL,
DBN1, DBX1, DBX2, DCAF12L1, DCAF12L2, DCLK1, DCT, DDI1, DDIT4L, DDO, DDX4, DEFA3, DEFA6, DEFB1, DEFB129, DEFB4A, DGAT2, DGKI, DGKK, DIO3, DIO3OS, DISC1, DKK3, DLEU7, DLGAP1,
DMC1, DMGDH, DMRT2, DMRT3, DMRTA2, DMTN, DMWD, DNAAF6, DNAH8, DNAI2, DNAJA4, DNAJB3P, DNM3, DOC2A, DOC2B, DPF1, DPPA5, DPY19L2, DRAM1, DRD2, DRD5, DRGX, DSC3, DSCAM, DSG1,
DTD2, DTX4, DUSP9, DYNLL2, EDNRA, EDNRB, EEF2, EFCAB6, EFHD1, EFNB1, EGFR, EID2, EIF4E1B, ELF4, EMX1, ENPP3, ENTPD2, ENTREP2, EPB41L3, EPHA10, EPHA6, EPHB3, EPHX1, EPN2, EPO,
EPOP, ERC2, ERICH2, ESM1, ESRRG, ESX1, ESYT3, ETNK2, EVA1C, EVC2, EVX1, F11, FAM124A, FAM135B, FAM13C, FAM149A, FAM171A1, FAM184A, FAM241B, FAM3B, FAM47C, FAR2, FARP1, FAT1, FAT3,
FBLIM1, FBLL1, FBN1, FBN2, FBXL2, FBXO17, FBXO22, FBXO46, FCMR, FER1L4, FERD3L, FEZF1, FGD1, FGF10, FGF13, FGF14, FGF16, FGF20, FGFR2, FHL2, FIBIN, FIGNL2, FLRT2, FMN1, FMO3,
FMR1, FOXA2, FOXB1, FOXC2, FOXD3, FOXE1, FOXE3, FOXL3-OT1, FREM3, FRMD3, FRMPD1, FRZB, FSCN1, FSIP1, FSTL1, FTHL17, FTMT, FUT4, FUT9, FZD10, FZD2, FZD5, FZD7, FZD8, FZD9,
GABRA2, GABRA4, GABRB3, GABRG3, GAD2, GAL, GALNT17, GALNTL6, GALR1, GALR3, GARIN1B, GAS1, GCHFR, GCNT4, GDNF, GFPT2, GFRA1, GFRA4, GHSR, GIMAP6, GIPR, GJD2, GK, GK2, GLB1L3,
GLDC, GLRB, GLT1D1, GLT6D1, GMCL2, GML, GNAI1, GNAL, GNAO1, GNAS, GNG4, GPAT2, GPC2, GPC3, GPC4, GPC6, GPR101, GPR135, GPR156, GPR158, GPR176, GPR26, GPR31, GPR37, GPR50,
GPR6, GPR83, GPRIN1, GPRIN2, GRAMD4, GRB14, GREB1L, GRHL2, GRIA2, GRID1, GRIK1, GRIN1, GRIN3A, GRM1, GRM3, GRM6, GSG1, GSX2, GUCA1B, GUCY2C, GUCY2EP, GXYLT2, GZMA, GZMK, H1-7,
H2AB1, H2AC1, H2BC1, H2BW2, HAND1, HAPLN2, HAPLN4, HCFC1, HCRTR2, HDAC7, HDDC3, HDGFL1, HDGFL3, HEATR6, HECW1, HENMT1, HHATL, HLA-A, HMGB3, HMGCLL1, HMX1, HNRNPA1L2, HOATZ, HOXA2, HOXA5,
HOXC10, HOXD1, HOXD10, HOXD11, HP, HPGD, HRC, HS3ST3A1, HS3ST5, HS6ST2, HS6ST3, HSBP1, HSD17B2, HSD3B2, HSF4, HSPA12A, HSPA1A, HSPA1B, HSPA1L, HSPA2, HSPB1, HSPB3, HTATSF1, HTR1A, HTR1B,
HTR1F, HTR5BP, HTR7, HTRA1, HUWE1, HVCN1, HYKK, ID3, ID4, IDE, IDO2, IFT70A, IGDCC4, IGF2R, IGFBP7, IGFL3, IGLON5, IGSF9B, IHH, IL16, IL17D, IL23R, ILDR1, ILKAP, IMP3,
IMPACT, INA, INHBB, INSYN1, IQCF6, IRGC, IRS4, IRX1, IRX2, IRX6, ITGA1, ITGA9, ITGBL1, ITM2C, IZUMO1, IZUMO2, JADE1, JAM3, JPH1, KBTBD13, KBTBD7, KCNA2, KCNA6, KCNAB1, KCNB2,
KCNC1, KCNC2, KCND1, KCND2, KCNE4, KCNF1, KCNG1, KCNG3, KCNH3, KCNH7, KCNJ11, KCNJ3, KCNJ8, KCNK12, KCNK2, KCNK9, KCNMB2, KCNN2, KCNQ1OT1, KCNQ2, KCNS2, KCNS3, KCNT1, KCNV1, KCNV2,
KCP, KCTD17, KCTD8, KDELR3, KHDC3L, KHDRBS2, KIAA1549L, KIF1A, KIF2B, KIF6, KL, KLC3, KLF14, KLHL14, KLHL29, KLHL3, KLHL34, KLHL35, KLHL40, KLHL5, KLK12, KLRB1, KPLCE, KPNA1, KRT32,
KRTAP10-4, KRTAP11-1, KRTAP12-1, KRTAP12-2, KRTAP13-2, KRTAP19-5, KRTAP21-1, KRTAP22-2, KRTAP24-1, KRTAP26-1, KRTAP5-2, KRTAP5-3, KRTAP6-1, KRTAP6-2, KRTAP7-1, KTN1, L3MBTL4, LAMA1, LANCL3, LARGE1, LCE1E, LCE3A, LCE3C, LCE3D, LCE3E,
LDHAL6B, LDOC1, LEPR, LGSN, LHX3, LIMCH1, LIN28A, LIN7A, LIN7C, LINGO2, LMO1, LMO3, LMX1A, LOC100505767, LOC101928761, LOC102723903, LOC285423, LOC389895, LONRF3, LORICRIN, LOX, LOXL1, LPCAT2, LRAT, LRATD1,
LRG1, LRIG1, LRIT1, LRP11, LRP1B, LRP3, LRRC30, LRRC38, LRRIQ1, LRRN1, LRRN2, LRRTM1, LSAMP, LVRN, LYPD6B, M1AP, MAB21L1, MACC1, MAEL, MAFB, MAGEA2, MAGEA5P, MAGEA8, MAGEB17, MAGEB4,
MAGED1, MAGEL2, MAGI1, MAGI2, MAK, MAL2, MAML2, MAMLD1, MANEAL, MAP10, MAP3K13, MAP3K21, MAP4K3, MAP6D1, MAP7D2, MAPK8IP1, MARCHF1, MB21D2, MBD3L2, MDFI, MDGA2, MECP2, MED14, MEG3, MEI1,
MEIOC, MEOX2, MEST, METTL24, MGAT3, MIAT, MICB, MID1IP1, MINAR1, MIR10B, MIR1193, MIR1197, MIR1247, MIR1251, MIR127, MIR134, MIR136, MIR183, MIR219A1, MIR26B, MIR299, MIR300, MIR323A, MIR326, MIR34C,
MIR369, MIR376B, MIR380, MIR382, MIR409, MIR410, MIR411, MIR412, MIR432, MIR433, MIR495, MIR541, MIR543, MIR654, MIR708, MIR758, MIR96, MIRLET7B, MKRN3, MKX, MMP15, MMP25, MN1, MOXD1, MPZL3,
MSC, MSX2, MUC19, MYF5, MYF6, MYO1B, MYO5B, MYOF, MYOM2, MYORG, MYRIP, N4BP3, NAA11, NALCN, NALF1, NALF2, NAP1L5, NBAS, NBL1, NCAM1, NCAPG2, NCKAP5, NCMAP, NCS1, NDN,
NDUFA1, NEFL, NEFM, NELL1, NEUROG1, NEXMIF, NHS, NHSL2, NIPSNAP3A, NKAIN2, NKX2-5, NKX2-8, NLGN1, NLRP12, NLRP2, NLRP4, NLRP5, NMNAT2, NMU, NMUR2, NNAT, NOTCH4, NPAS1, NPAS3, NPBWR1,
NPFFR2, NPTX2, NPY5R, NR0B1, NR1D1, NR4A3, NRBP2, NRG2, NRG3, NRK, NRSN2, NRXN3, NSD1, NT5C2, NTF3, NTM, NTRK3, NTSR2, NUDT10, NUDT11, NUP62CL, NWD2, NXF2, NXNL2, NXPH1,
NYX, OASL, OBSCN, ODAD1, OGFOD3, OLFM4, OLIG2, OLIG3, ONECUT1, ONECUT2, OPCML, OPLAH, OR10A2, OR10AD1, OR10G2, OR10G4, OR10G9, OR10H1, OR10H5, OR10J3, OR10P1, OR10Q1, OR10S1, OR10W1, OR13C3,
OR13C8, OR1A1, OR1D2, OR2A12, OR2A5, OR2AT4, OR2D3, OR2H2, OR2Z1, OR3A1, OR4D5, OR4D6, OR52B2, OR52K2, OR52L1, OR56A3, OR56B1, OR5AU1, OR5P3, OR5V1, OR6B1, OSMR, OSR1, OTP, OTUD1,
OTUD5, OTUD6A, OTX2, OXTR, PABPC1, PAH, PAK5, PAMR1, PAPOLB, PAQR9, PATE3, PAX3, PAX6, PCARE, PCDH15, PCDH19, PCDH8, PCDHA1, PCDHA10, PCDHA11, PCDHA12, PCDHA2, PCDHA3, PCDHA4, PCDHA5,
PCDHA6, PCDHA7, PCDHA8, PCDHA9, PCDHAC1, PCDHAC2, PCDHB1, PCDHB10, PCDHB11, PCDHB12, PCDHB13, PCDHB14, PCDHB15, PCDHB17P, PCDHB19P, PCDHB2, PCDHB3, PCDHB4, PCDHB5, PCDHB6, PCDHB7, PCDHB8, PCDHB9, PCDHGA1, PCDHGA10,
PCDHGA11, PCDHGA12, PCDHGA2, PCDHGA3, PCDHGA4, PCDHGA5, PCDHGA6, PCDHGA7, PCDHGA8, PCDHGA9, PCDHGB1, PCDHGB2, PCDHGB3, PCDHGB4, PCDHGB5, PCDHGB6, PCDHGC4, PCDHGC5, PCED1B, PCGF5, PCSK1, PCSK6, PCSK9, PDCD7, PDCL2,
PDE11A, PDE8B, PDGFD, PDHA2, PDK4, PDPN, PDX1, PDZD4, PDZK1, PDZRN4, PEG10, PEG3, PGBDF, PGCKA1, PGR, PHF8, PHOX2B, PHYHIP, PHYHIPL, PILRA, PKIB, PLAAT1, PLAGL1, PLBD1, PLCE1,
PLCXD3, PLCZ1, PLD5, PLEK2, PLEKHD1, PLEKHG4, PLPPR1, PLPPR5, PLS3, PM20D2, PNLIP, PNLIPRP2, PNMA2, PNPLA1, PODXL2, POM121L12, POPDC1, POTEG, POU3F3, POU3F4, POU4F2, POU4F3, POU6F1, PPP1R14C, PPP1R36,
PPP1R3C, PPP1R3F, PPP1R3G, PPP2R2B, PPP3R2, PRAMEF12, PRAMEF6, PRDM13, PRDM16, PREX2, PRICKLE2, PRLHR, PRLR, PRM1, PROCA1, PRODH2, PROP1, PRR18, PRR23A, PRR30, PRRT3, PRSS12, PRSS23, PRSS46P, PRSS55,
PTCHD1, PTCHD3, PTF1A, PTGDR2, PTGFRN, PTN, PTPDC1, PTPN5, PTPRG, PTPRM, PTPRO, PTPRR, PXDC1, RAB11FIP3, RAB33A, RAB37, RAB3B, RAB6B, RAP1GAP2, RASD2, RASEF, RASGRF1, RASGRF2, RASSF10, RAX,
RBBP7, RBM15, RBM24, RBM3, RBM46, RBMS3, RBMXL2, RBP3, RCVRN, RD3, RDH5, REEP1, RGMB, RGR, RGS22, RGS7, RGS8, RGS9BP, RIC3, RIMKLA, RIMS1, RING1, RLIM, RNASE2, RNF148,
RNF39, ROBO1, ROR2, RPH3AL, RPL10L, RPL39L, RPS4Y2, RSPO2, RTL1, S1PR3, SACK1F, SACS, SAMD7, SATL1, SBK1, SBSPON, SCG3, SCN5A, SCN9A, SCOC, SCRT1, SCUBE1, SDC1, SDK1, SEC22A,
SELENON, SEMA5B, SEMA6A, SEPTIN10, SEPTIN14, SERP2, SERPINA1, SERPINA12, SERPINA3, SERPINA6, SERTM1, SFRP5, SGCE, SGK1, SGO2, SGPP2, SGSM1, SH2D1B, SH3GL2, SH3GL3, SH3PXD2A, SHC3, SHCBP1L, SHE, SHISA7,
SHROOM1, SHROOM2, SIDT1, SIRT5, SKOR1, SKOR2, SLC15A1, SLC16A2, SLC16A5, SLC18A3, SLC22A12, SLC22A16, SLC22A7, SLC24A2, SLC24A3, SLC25A19, SLC25A2, SLC25A31, SLC25A5, SLC2A12, SLC2A13, SLC2A7, SLC35F1, SLC36A4, SLC41A2,
SLC44A5, SLC5A5, SLC5A7, SLC5A8, SLC60A2, SLC6A2, SLC6A5, SLC7A10, SLC7A14, SLC7A2, SLC8A3, SLC9A2, SLCO2A1, SLCO5A1, SLCO6A1, SMARCA5, SMLR1, SMPD3, SNAP91, SNAPC3, SNCAIP, SNED1, SNORD37, SNPH, SNTG1,
SNURF, SOD3, SOHLH2, SORBS2, SOWAHA, SOWAHB, SOWAHC, SOWAHD, SOX11, SOX13, SOX14, SOX17, SOX2, SOX3, SOX30, SOX7, SP5, SPACA1, SPAG16, SPAG17, SPATA16, SPATA9, SPDEF, SPEM2, SPHKAP,
SPIC, SPMIP4, SPMIP5, SPRR3, SPSB4, SRD5A2, SRRM4, SRY, SSTR1, SSTR4, SSTR5, ST6GAL2, ST8SIA1, STAC, STAG2, STAG3, STEAP2, STK32A, SULF1, SULT1B1, SULT1C2, SULT2A1, SYBU, SYCE3, SYCP1,
SYCP2, SYCP3, SYN2, SYNC, SYNDIG1, SYNDIG1L, SYT1, TAC1, TACR3, TACSTD2, TAF7, TAF7L, TAF9B, TAFA3, TAFA5, TAS2R10, TBC1D30, TBX18, TBX20, TBX3, TCERG1L, TCF21, TCFL5, TCL1A, TCTN2,
TDH, TDRD1, TDRD5, TEAD4, TEKT5, TESMIN, TEX11, TEX12, TEX13A, TFF2, THY1, TIMD4, TKTL1, TKTL2, TLN2, TLX3, TM4SF4, TMC2, TMCO5B, TMEFF1, TMEFF2, TMEM108, TMEM121, TMEM132C, TMEM132E,
TMEM170A, TMEM171, TMEM174, TMEM200A, TMEM205, TMEM229A, TMEM247, TMEM270, TMEM35A, TMEM47, TMEM51, TMEM98, TMPRSS12, TMPRSS2, TMTC1, TNFRSF25, TNFSF10, TNP1, TNXB, TOLLIP, TOPAZ1, TRAM1L1, TRANK1, TREH, TRHDE,
TRIL, TRIM17, TRIM52, TRIM54, TRIM62, TRIM67, TRIM75, TRIM9, TRIML1, TRIML2, TRPC3, TRPM4, TRPV3, TSC22D1, TSHZ2, TSPYL5, TTC14, TTC34, TUBA3E, UBE2D4, UBE2Q2, UBE2U, UBQLN2, UBTFL1, UCHL1,
UGGT2, UIMC1, UMOD, UNC13C, UNC5B, UNC5C, UNC79, UNC93A, UPB1, UPK3B, UROS, USP13, USP26, USP29, USP35, USP51, USP9X, UTF1, VAMP3, VANGL1, VAX2, VGLL2, VGLL3, VNN1, VSTM2A,
VSTM2B, VSTM2L, VSX1, VWA5B1, VWA5B2, VWC2, WASF3, WDR86, WFDC11, WFDC12, WFDC2, WNT10A, WNT5A, WT1, XK, XKR4, YIPF6, ZAR1, ZBTB10, ZBTB40, ZCCHC14, ZFP2, ZFP37, ZIC3, ZIC4,
ZIC5, ZIM3, ZMAT4, ZMYND15, ZNF25, ZNF280D, ZNF35, ZNF354B, ZNF442, ZNF474, ZNF518A, ZNF569, ZNF616, ZNF623, ZNF641, ZNF711, ZNRF4, ZRANB2, ZRSR2P1, ZSCAN18, ZXDB

Gene list: H3K9me3_megakaryocyte_mm9_3
